Organism: Homo sapiens
Source: Probes & Drugs

Targets (4):
- CA2 (carbonic anhydrase 2): biochemical pActivity 10.7
- CA1 (carbonic anhydrase 1): biochemical pActivity 7.26
- CA12 (carbonic anhydrase 12): biochemical pActivity 8.06
- CA9 (carbonic anhydrase 9): biochemical pActivity 8.19

Compound: PD217024
